Organism: Escherichia coli K-12
Source: Enrichr library PPI Hub Proteins
Set type: proteins that physically interact with the named protein or belong to its complex
Resource: http://amp.pharm.mssm.edu/X2K

Genes (122):
- aidB
- allR
- atoC
- nadE (NH3-dependent NAD(+) synthetase)
- cbpA
- cbrC
- CBRR
- clpP (ATP-dependent Clp protease proteolytic subunit)
- cspA
- cspC
- cspD
- cspE
- cysA
- dam
- deaD
- deoB
- der
- dnaJ (chaperone protein DnaJ)
- dnaK
- dnaQ
- selB (selenocysteyl-tRNA-specific translation elongation factor)
- fabA
- fabZ
- fadI
- fimB
- fkpB
- fldA
- fliS
- glmS
- prs (ribose-phosphate diphosphokinase)
- glyQ
- grpE (nucleotide exchange factor GrpE)
- hfq
- hisB
- rfaD
- holC
- hslR
- hslV
- hupB
- ihfB
- infC
- kdsA
- KTRA
- fis (DNA-binding transcriptional dual regulator Fis)
- lpxB
- lpxD
- malP
- malT
- moaC
- murG
- nanE
- nfi (endonuclease V)
- nlpA
- nusA
- panD (aspartate 1-decarboxylase proenzyme)
- pdxH
- plsB
- pncB
- ppa
- ppiC (peptidyl-prolyl cis-trans isomerase C)
- ptrA
- pyrH
- RBGA
- rcsA
- rcsB
- relA (GDP/GTP pyrophosphokinase)
- rhlB
- ribD
- ribB (3,4-dihydroxy-2-butanone-4-phosphate synthase)
- rlmB
- rlmN
- rluB
- rluC
- rnpA
- rplA
- rplC
- rplF
- rplJ
- rplK
- rplM
- rplP
- rplQ
- rplT
- rplW
- rplX
- rpmA
- rpoA
- rpoC
- rpoD
- rppH
- ruvB
- map (methionine aminopeptidase)
- skp
- dtd (D-aminoacyl-tRNA deacylase)
- speA
- ssb (ssDNA-binding protein)
- tgt
- spoT (bifunctional (p)ppGpp synthase/hydrolase SpoT)
- thrS
- THYX
- topA
- topB
- trmB
- TUF
- ubiG
- ulaR
- uspC
- uspF
- uvrC
- waaA
- wzb
- ybcJ
- rsfS
- ybeZ
- ybjX
- rlhA
- ydhW
- yehX
- yfcH
- yhbS
- yibL
- yjjU

Gene list: RPLS
